establishment of spindle orientation
Homo sapiens, Harmonizome dataset GO Biological Process Annotations 2025

Any process that set the alignment of spindle relative to other cellular structures. (Gene Ontology, GO_0051294)

Link: http://amigo.geneontology.org/amigo/term/GO:0051294
Set type: biological process
Association: gene-biological process associations from curated gene annotations
Measurement: association by literature curation

Genes (41):
ANKFN1, BCCIP, CCDC66, CDK5RAP2, CENPA, CLASP1, DCTN1, DYNLT1, ENKD1, FBXW11, GJA1, GPSM1, GPSM2, HDAC3, INPPL1, ITGB1, KAT5, KIF25, LLGL1, LLGL2, MAD2L1, MAP4, MAPRE1, MISP, MOCOS,
NDC80, NDE1, NDEL1, NSFL1C, NUMA1, PAFAH1B1, PKHD1, PLK1, SAPCD2, SKA1, SKA2, SKA3, SLC6A4, SPDL1, UBXN2B, ZW10
